CA12 (Homo sapiens): relations recorded in curated interaction databases

CA12 interacts with ATP5F1C (IntAct/BioGRID/HPRD) [PMID 16169070]; CD81 (IntAct) [PMID 32900848]; CLRN2 (BioGRID) [PMID 33961781]; CUX1 (IntAct/HPRD) [PMID 16169070]; DAXX (IntAct/BioGRID) [PMID 21900206]; KATNBL1 (IntAct/HPRD) [PMID 16169070]; LGALS7 (IntAct/HPRD) [PMID 16169070]; LGALS7B (IntAct/HPRD) [PMID 16169070]; MAPK6 (IntAct/BioGRID) [PMID 21900206]; MRPL9 (IntAct/HPRD) [PMID 16169070]; RDH11 (IntAct/BioGRID) [PMID 21900206]; RNF123 (BioGRID) [PMID 29676528]; RNF4 (BioGRID) [PMID 29180619]; SGSM2 (IntAct/BioGRID/HPRD) [PMID 16169070]; TGOLN2 (BioGRID) [PMID 35696571]; TMEM30B (IntAct/BioGRID) [PMID 28514442, 33961781]; TOE1 (IntAct/HPRD) [PMID 16169070]; TRIM67 (BioGRID) [PMID 36215168].